# MEOX1 (mesenchyme homeobox 1)

Organism: Homo sapiens
Source: ChEA3 tissue library, endocrine glands
Content: genes co-expressed with the factor in samples of this tissue

Co-expressed genes (300):
COL6A3, COL5A3, FBLN2, MPZ, SFRP4, COL3A1, ELN, COL1A2, AC073850.6, COL4A1, RP5-1092L12.2, MEOX2, SIT1, CD93, KLRB1, CLDN5, LPL, CTSK, DEFA1, HCG4P11, PRRX1, ACSL1, APLNR, SERPINF1, PDGFRB,
NES, S1PR4, CCR7, TRAV8-6, DRP2, PECAM1, SH3TC1, ACTA2, UBASH3A, PTGDR, MMP9, FFAR3, AC005086.3, COL5A1, P2RY10, MEGF6, ERG, GASK1A, KRT17P8, TMEM176A, ARID5A, GTF2A1L, PZP, TPSAB1, CLEC4G,
SH2D1A, WIPF1, PTPRC, TRAV2, PI16, GRAP, CLEC10A, RPL32P1, SYNPO2, MYH11, TRBV20-1, SEMA3G, ZAP70, AEBP1, HLA-E, GPR174, FSTL1, PLIN1, NOTCH3, TRAV13-2, KLRF1, CILP, LTB, CALML6, LRRC18,
TRAV21, IRX1, PIP, CD2, XG, ATP2A3, CPA3, STAB2, TNXB, IL16, IKZF1, COL1A1, TNN, TRAV3, TRGC1, HLA-F, DEFA1B, CD3D, TRGV10, CFTR, ITGB2, ECM2, AQP1, LCK, TPSD1,
IFNGR1, SLC10A6, SMAP2, COL5A2, EBF1, TIGIT, TRBC1, CALML5, CCR5, ADAMDEC1, LALBA, PCK1, CKM, VWF, CXCL12, UGT2B28, APOLD1, CCL19, MYH7, NRXN1, FABP4, ARHGAP30, RP11-1094M14.8, CSF2RB, SCN7A,
GIMAP1-GIMAP5, SIX6, C1S, GZMA, COL4A2, SULF2, C6orf58, CORO1A, NEB, AC013264.1, AZGP1, TAP1, CYGB, NCF2, CD7, IGKV1D-39, CCR2, OBSCN, IL2RG, GAS1, TYMP, SVEP1, MMRN2, DUSP2, TRAV1-2,
MYL11, TGFB3, RPL7P3, GZMK, HMGCLL1, PDCD1, RP11-350D17.3, PDLIM3, MPO, IL10RA, HSPA7, CYTIP, KCNA3, BMPR1AP1, TRBC2, IGHM, CPXM2, FZD10, KLK1, MYH2, SAMSN1, HCG4P5, BHLHA15, JPH2, TRGV9,
WNT6, ABCA9, FGL2, TNFRSF1B, CRISP3, CLEC4F, CD3E, TRAV5, PYGM, TRAV38-2DV8, CNN1, UBD, ABCA10, IGHV1-3, MYH8, CTLA4, HLA-DPB1, CD248, TRBV2, CDH5, APOL3, BPIFB2, HCK, LACRT, ZG16B,
EIF1AD, IGHV3-62, CLSTN3, TMEM273, SFRP2, BTG1P1, PAMR1, CD8B, SERPING1, COL15A1, STAP1, IL2RB, IGLV2-11, CD1C, PLIN4, TRBV9, TTN, ARHGAP45, ADGRA2, CD5, RASAL3, TRBV18, IGHG4, CR2, GIMAP6,
ABCA6, FLT1, RP11-402J7.2, IGKV3-11, RP11-501M7.1, TRAV12-1, TRBV19, OR2I1, CD79B, CXorf65, C1QTNF3, CCDC3, TRBJ1-5, PELI2, GIMAP8, TRBV4-3, XIRP1, SPCS1, LGR6, CASQ2, PPP1R12B, SGCA, CA3, OAS2, IGHV3-53,
IGKJ5, IGHV2-5, OLFM1, RP11-686D22.10, TRAV6, C1R, COL6A2, DMBT1, IGKV4-1, SOCS3, LHFPL6, TRAV29DV5, TAMALIN, KLHL41, TXLNB, DPT, CD1E, IGHV3-11, TCAP, NAPSB, CD8A, GPD1, MYOM2, MB, ITGB4,
IGKJ3, HLA-DRA, CHI3L2, NEDD9, CDH23, IGKV1D-16, MFAP4, PTGDS, DOCK2, IGHV3-6, PCOLCE, PRKCH, TCF4, MYL1, TNFSF8, RBL2, MEDAG, TRBV4-1, PIK3R1, TRAV16, TRBV6-2, TRGC2, LRRC26, TRBV30, OR51E1
